# RUNX1T1 (RUNX1 partner transcriptional co-repressor 1)

Organism: Homo sapiens
Source: TransmiR v3, ChIP-seq

Level 1: binding at a predicted promoter (243):
hsa-mir-376c hsa-mir-1183 hsa-mir-6083 hsa-mir-101-1 hsa-mir-4655 hsa-mir-4796 hsa-mir-3180-1 hsa-mir-4496 hsa-mir-92b hsa-let-7a-1 hsa-mir-124-1 hsa-mir-3945 hsa-mir-376a-1 hsa-mir-4712 hsa-mir-626 hsa-mir-4783 hsa-mir-6837 hsa-mir-606 hsa-mir-9898 hsa-mir-1301 hsa-mir-582 hsa-mir-5698 hsa-mir-1302-10 hsa-mir-933 hsa-mir-6842
hsa-mir-376a-2 hsa-mir-5093 hsa-mir-5787 hsa-mir-10397 hsa-mir-597 hsa-mir-4660 hsa-mir-4772 hsa-mir-126 hsa-mir-3619 hsa-mir-10396a hsa-mir-320e hsa-mir-3605 hsa-mir-5696 hsa-mir-6730 hsa-mir-6829 hsa-let-7a-3 hsa-mir-4514 hsa-mir-6863 hsa-mir-6724-4 hsa-mir-5191 hsa-mir-7159 hsa-mir-5693 hsa-mir-12114 hsa-mir-197 hsa-mir-124-3
hsa-mir-1184-2 hsa-mir-6511a-2 hsa-mir-10392 hsa-mir-3186 hsa-mir-6724-3 hsa-mir-640 hsa-mir-5584 hsa-mir-24-2 hsa-mir-4497 hsa-mir-604 hsa-mir-4520-2 hsa-let-7f-1 hsa-mir-5002 hsa-mir-3648-2 hsa-mir-330 hsa-mir-2115 hsa-mir-5682 hsa-mir-5692c-2 hsa-mir-1180 hsa-mir-661 hsa-mir-4672 hsa-mir-3202-2 hsa-mir-5190 hsa-mir-3191 hsa-mir-3908
hsa-mir-4457 hsa-mir-4648 hsa-mir-711 hsa-mir-1225 hsa-mir-300 hsa-mir-4488 hsa-mir-4632 hsa-mir-8074 hsa-mir-1229 hsa-mir-6722 hsa-mir-4437 hsa-mir-3665 hsa-mir-1184-1 hsa-mir-1-1 hsa-mir-4795 hsa-mir-6796 hsa-mir-6770-2 hsa-mir-1231 hsa-mir-3193 hsa-mir-3921 hsa-mir-3188 hsa-mir-3613 hsa-mir-4736 hsa-mir-663a hsa-mir-10396b
hsa-mir-4710 hsa-mir-6742 hsa-mir-150 hsa-mir-7155 hsa-mir-10400 hsa-mir-6529 hsa-mir-564 hsa-mir-6835 hsa-mir-8078 hsa-mir-3691 hsa-mir-7846 hsa-mir-6780b hsa-mir-3648-1 hsa-mir-3677 hsa-mir-3180-4 hsa-mir-4296 hsa-mir-650 hsa-mir-4726 hsa-mir-6773 hsa-mir-4326 hsa-mir-4439 hsa-mir-27a hsa-mir-636 hsa-mir-5188 hsa-mir-4442
hsa-mir-6717 hsa-mir-596 hsa-mir-4515 hsa-mir-376b hsa-mir-5089 hsa-mir-4487 hsa-mir-654 hsa-mir-548e hsa-mir-1234 hsa-mir-12136 hsa-mir-3180-2 hsa-mir-4537 hsa-mir-8052 hsa-mir-4793 hsa-mir-6129 hsa-mir-548f-3 hsa-mir-4771-2 hsa-mir-3159 hsa-mir-1199 hsa-mir-3155a hsa-mir-28 hsa-mir-23a hsa-let-7d hsa-mir-4681 hsa-mir-4426
hsa-mir-12127 hsa-mir-10401 hsa-mir-4316 hsa-mir-616 hsa-mir-3134 hsa-mir-4747 hsa-mir-9-3 hsa-mir-938 hsa-mir-1288 hsa-mir-6813 hsa-mir-133a-2 hsa-mir-25 hsa-mir-3678 hsa-mir-12128 hsa-mir-6753 hsa-mir-1302-3 hsa-mir-4674 hsa-mir-6821 hsa-mir-6787 hsa-mir-4420 hsa-mir-3671 hsa-mir-563 hsa-let-7f-2 hsa-mir-4260 hsa-mir-4734
hsa-mir-3153 hsa-mir-4746 hsa-mir-7851 hsa-mir-6853 hsa-mir-3609 hsa-mir-568 hsa-mir-106b hsa-mir-4659a hsa-mir-4761 hsa-mir-139 hsa-mir-4507 hsa-mir-4722 hsa-mir-3180-3 hsa-mir-3180-5 hsa-mir-15a hsa-mir-6132 hsa-mir-3657 hsa-mir-940 hsa-mir-5690 hsa-mir-5194 hsa-mir-1185-1 hsa-mir-4538 hsa-mir-93 hsa-mir-30d hsa-mir-7112
hsa-mir-4669 hsa-mir-548j hsa-mir-4526 hsa-mir-30b hsa-mir-559 hsa-mir-6080 hsa-mir-3190 hsa-mir-7114 hsa-mir-4505 hsa-mir-4444-1 hsa-mir-7-1 hsa-mir-16-1 hsa-mir-4310 hsa-mir-12124 hsa-mir-1305 hsa-let-7b hsa-mir-4767 hsa-mir-6724-1 hsa-mir-648 hsa-mir-3913-2 hsa-mir-652 hsa-mir-6513 hsa-mir-7850 hsa-mir-4513 hsa-mir-550a-3
hsa-mir-3649 hsa-mir-7161 hsa-mir-1184-3 hsa-mir-4539 hsa-mir-3934 hsa-mir-4690 hsa-mir-8076 hsa-mir-3202-1 hsa-mir-6859-2 hsa-mir-6843 hsa-mir-1302-2 hsa-mir-4489 hsa-mir-4425 hsa-mir-4763 hsa-mir-98 hsa-mir-3913-1 hsa-mir-12119 hsa-mir-3978

Level 2: binding at a promoter supported by high-throughput data (270):
hsa-mir-4657, hsa-mir-6882, hsa-mir-1306, hsa-mir-3128, hsa-mir-635, hsa-mir-765, hsa-mir-199b, hsa-let-7g, hsa-mir-941-5, hsa-mir-548c, hsa-mir-6869, hsa-mir-7847, hsa-mir-3140, hsa-mir-6732, hsa-mir-6818, hsa-mir-5582, hsa-mir-4644, hsa-mir-586, hsa-mir-6807, hsa-mir-5047, hsa-mir-4315-2, hsa-mir-4525, hsa-mir-6739, hsa-mir-3941, hsa-mir-6738,
hsa-mir-7150, hsa-mir-4469, hsa-mir-761, hsa-mir-1289-1, hsa-mir-4482, hsa-mir-4639, hsa-mir-1307, hsa-mir-1302-4, hsa-mir-3654, hsa-mir-33a, hsa-mir-4709, hsa-mir-6862-1, hsa-mir-4436b-2, hsa-mir-4741, hsa-mir-6504, hsa-mir-941-2, hsa-mir-4434, hsa-mir-4677, hsa-mir-7109, hsa-mir-4749, hsa-mir-548aq, hsa-mir-6751, hsa-mir-6849, hsa-mir-6763, hsa-mir-1914,
hsa-mir-128-1, hsa-mir-218-1, hsa-mir-6854, hsa-mir-5096, hsa-mir-1343, hsa-mir-6779, hsa-mir-3618, hsa-mir-941-1, hsa-mir-579, hsa-mir-3154, hsa-mir-941-4, hsa-mir-4315-1, hsa-mir-4651, hsa-mir-1539, hsa-mir-6810, hsa-mir-6844, hsa-mir-6806, hsa-mir-3917, hsa-mir-6165, hsa-mir-6862-2, hsa-mir-4700, hsa-mir-4485, hsa-mir-2467, hsa-mir-185, hsa-mir-760,
hsa-mir-4688, hsa-mir-1285-1, hsa-mir-4449, hsa-mir-620, hsa-mir-6874, hsa-mir-3150a, hsa-mir-647, hsa-mir-1255a, hsa-mir-548bb, hsa-mir-600, hsa-mir-4720, hsa-mir-4804, hsa-mir-6819, hsa-mir-601, hsa-mir-3163, hsa-mir-5706, hsa-mir-3909, hsa-mir-6743, hsa-mir-223, hsa-mir-3181, hsa-mir-4668, hsa-mir-95, hsa-mir-4687, hsa-mir-6511b-2, hsa-mir-146a,
hsa-mir-107, hsa-mir-613, hsa-mir-6794, hsa-mir-3614, hsa-mir-591, hsa-mir-6803, hsa-mir-1273d, hsa-mir-378g, hsa-mir-3198-2, hsa-mir-191, hsa-mir-3922, hsa-mir-4714, hsa-mir-4440, hsa-mir-4453, hsa-mir-491, hsa-mir-3960, hsa-mir-762, hsa-mir-3944, hsa-mir-3127, hsa-mir-583, hsa-mir-4633, hsa-mir-569, hsa-mir-3157, hsa-mir-26b, hsa-mir-1273h,
hsa-mir-4452, hsa-mir-4424, hsa-mir-7705, hsa-mir-3684, hsa-mir-548at, hsa-mir-6726, hsa-mir-6831, hsa-mir-4480, hsa-mir-320b-2, hsa-mir-943, hsa-mir-6847, hsa-mir-1292, hsa-mir-3658, hsa-mir-4451, hsa-mir-548ar, hsa-mir-6800, hsa-mir-6734, hsa-mir-548n, hsa-mir-5091, hsa-mir-1913, hsa-mir-8055, hsa-mir-3135a, hsa-mir-6826, hsa-mir-2909, hsa-mir-6515,
hsa-mir-6079, hsa-mir-146b, hsa-mir-3652, hsa-mir-378e, hsa-mir-5688, hsa-mir-6762, hsa-mir-1248, hsa-mir-6511a-1, hsa-mir-4448, hsa-mir-555, hsa-mir-6799, hsa-mir-6848, hsa-mir-6881, hsa-mir-550a-2, hsa-mir-6770-1, hsa-mir-4765, hsa-mir-6859-1, hsa-mir-4511, hsa-mir-4755, hsa-mir-1296, hsa-mir-7848, hsa-mir-6731, hsa-mir-6766, hsa-mir-3138, hsa-mir-1537,
hsa-mir-4727, hsa-mir-4769, hsa-mir-5001, hsa-mir-151a, hsa-mir-3162, hsa-mir-1976, hsa-mir-7706, hsa-mir-6871, hsa-mir-4458, hsa-mir-6836, hsa-mir-6802, hsa-mir-6889, hsa-mir-6832, hsa-mir-1281, hsa-mir-922, hsa-mir-3939, hsa-mir-3666, hsa-mir-7110, hsa-mir-4523, hsa-mir-7854, hsa-mir-425, hsa-let-7i, hsa-mir-4673, hsa-mir-634, hsa-mir-301a,
hsa-mir-877, hsa-mir-3137, hsa-mir-939, hsa-mir-5585, hsa-mir-3142, hsa-mir-29c, hsa-mir-1909, hsa-mir-3655, hsa-mir-548ac, hsa-mir-1200, hsa-mir-454, hsa-mir-8086, hsa-mir-5010, hsa-mir-6516, hsa-mir-664b, hsa-mir-6728, hsa-mir-3120, hsa-mir-548t, hsa-mir-6804, hsa-mir-6771, hsa-mir-4504, hsa-mir-3130-2, hsa-mir-4512, hsa-mir-326, hsa-mir-3173,
hsa-mir-3177, hsa-mir-7107, hsa-mir-612, hsa-mir-6797, hsa-mir-1908, hsa-mir-342, hsa-mir-6850, hsa-mir-4654, hsa-mir-29b-2, hsa-mir-142, hsa-mir-941-3, hsa-mir-1303, hsa-mir-548b, hsa-mir-3942, hsa-mir-2861, hsa-mir-6859-3, hsa-mir-3115, hsa-mir-4642, hsa-mir-671, hsa-mir-6770-3, hsa-mir-8066, hsa-mir-6783, hsa-mir-3680-1, hsa-mir-4441, hsa-mir-2110,
hsa-mir-6511b-1, hsa-mir-4738, hsa-mir-210, hsa-mir-6892, hsa-mir-4745, hsa-mir-6125, hsa-mir-1825, hsa-mir-7111, hsa-mir-556, hsa-mir-766, hsa-mir-621, hsa-mir-378d-2, hsa-mir-4663, hsa-mir-628, hsa-mir-550a-1, hsa-mir-6723, hsa-mir-155, hsa-mir-6764, hsa-mir-6883, hsa-mir-3064
